# GO0031915 positive regulation of synaptic plasticity

Organism: Homo sapiens
Source: miEAA, miRWalk GO mature

microRNAs (37):
- hsa-let-7a-5p
- hsa-let-7b-5p
- hsa-let-7c-5p
- hsa-miR-100-5p
- hsa-miR-101-3p
- hsa-miR-124-3p
- hsa-miR-128-3p
- hsa-miR-132-3p
- hsa-miR-137-3p
- hsa-miR-143-3p
- hsa-miR-16-5p
- hsa-miR-17-5p
- hsa-miR-181a-5p
- hsa-miR-188-5p
- hsa-miR-18a-5p
- hsa-miR-1908-5p
- hsa-miR-192-5p
- hsa-miR-193b-3p
- hsa-miR-204-5p
- hsa-miR-21-5p
- hsa-miR-215-5p
- hsa-miR-23b-3p
- hsa-miR-26b-5p
- hsa-miR-296-3p
- hsa-miR-30a-5p
- hsa-miR-320a-3p
- hsa-miR-335-5p
- hsa-miR-338-3p
- hsa-miR-34a-5p
- hsa-miR-3934-5p
- hsa-miR-451a
- hsa-miR-652-3p
- hsa-miR-744-5p
- hsa-miR-92a-3p
- hsa-miR-93-3p
- hsa-miR-941
- hsa-miR-99a-5p
